endonucleolytic cleavage in 5'-ETS of tricistronic rRNA transcript (SSU-rRNA, 5.8S rRNA, LSU-rRNA)
Danio rerio, Gene Ontology annotations

Endonucleolytic cleavage within the 5'-External Transcribed Spacer (ETS) of a tricistronic rRNA transcript that contains the Small Subunit (SSU) rRNA, the 5.8S rRNA, and the Large Subunit (LSU) rRNA in that order from 5' to 3' along the primary transcript. Endonucleolytic cleavage within the 5'-ETS of the pre-RNA is conserved as one of the early steps of rRNA processing in all eukaryotes, but the specific position of cleavage is variable.

Identifier: GO:0000480
Parent terms: is a endonucleolytic cleavage of tricistronic rRNA transcript (SSU-rRNA, 5.8S rRNA, LSU-rRNA); part of maturation of SSU-rRNA from tricistronic rRNA transcript (SSU-rRNA, 5.8S rRNA, LSU-rRNA)
Aspect: biological process
Evidence codes: IBA biological aspect of ancestor

Genes annotated directly (2):
- pdcd11 (programmed cell death 11): involved in, IBA
- utp23 (UTP23 small subunit processome component): involved in, IBA
